# SOX30 (SRY-box transcription factor 30)

Organism: Homo sapiens
Source: ChEA3 tissue library, endocrine glands
Content: genes co-expressed with the factor in samples of this tissue

Co-expressed genes (300):
CFAP99 RNF2P1 MAL2 PGBD4P3 RP11-605P22.1 ALX3 RP11-146B14.1 ANTXRL PPP1R2P1 RNASE11 TDH ZNF705A RP11-702H23.2 XX-FW81066F1.2 OR2C3 RP11-369J21.13 RP11-248C1.3 MED28P7 PCBP2 DEFB109B DEFB109D SCAMP1 CYP4F25P FXYD6-FXYD2 RP1-172N19.1
RP11-266K4.1 RP11-295P9.13 CLDN34 DEFB131A SLC25A24P1 TMEM202 RPL23AP1 AC007272.3 RP11-611O2.3 RP11-322N21.2 ANKRD18DP FAM236A RP13-210D15.4 MT1X TP53TG3 ZNF512 RP5-937E21.8 RP11-157L3.6 RP11-303G3.6 AC005779.2 AC096579.13 NBPF4 AC090958.5 GLUD1P6 XXBAC-BPG32J3.20
GUCY2C RPSAP41 PFN1P6 TSSK2 ADAM7 LA16C-306E5.2 TEX12 KLRA1P RP11-141C7.5 BMS1P3 RP11-23J9.6 MRPL35P3 RP11-382B18.5 RP11-204M4.2 OR5BT1P MT1DP RP11-402G3.3 DEFB109A PPP1R2 BP-2171C21.2 RP11-73B2.6 RP11-495P10.10 ENPP7P3 TSSK1B RP11-131M6.1
TRGV3 PTCHD3P1 ZNF705EP RNY4P13 AC131097.4 CD99P1 ATE1OSP RP5-905H7.10 HCG27 RP11-794P6.2 IL21 CXorf51B IQCF5 RP11-403F21.4 ANKRD62P1 RP11-403I13.4 DDN CTD-2547E10.6 TRGV2 COCH RP11-645C24.4 IFITM4P PPP1R2B LBX1 CAPN3
AC098826.5 FRG2KP C16orf82 RP11-106M3.2 TTC4P1 ADGRG3 ZBTB32 PARP4P3 RP11-551L14.8 HSFY2 AC010547.9 RBMY1A1 PRSS51 REP15 MMP12 OR10R3P C11orf97 CCDC179 ZP3RP ENPP7P4 MICE PLGLB2 TRBV27 GS1-259H13.13 OR6F1
UGT2B17 DCAF8L2 NBPF5P RPS21P4 C5orf67 TUBA3C CATSPERZ ULK4P1 PRB3 VXN ADAM5 VPS11 CALML3 SSPN RP3-465N24.5 RP11-55J15.2 IFNG MIPEPP3 C16orf46 AC243790.1 TEX21P RP11-27I1.4 TRPC5OS ACOT6 C1QTNF9B
BMS1P4 MBL1P NUP210P3 CDR1 DNAJB8 RP11-23J9.7 RP11-96L14.8 RP11-236F9.2 RP11-123K3.4 RP11-50E11.2 RP11-402G3.5 TMED11P H3P4 RPSAP65 RP11-84A14.6 RP11-903H12.5 RP11-392E22.5 BMS1P21 GREP1 RP11-141C7.2 POLDIP2 H3-4 RP11-213G2.1 ATXN3L RNASE2
CDIPTOSP LDC1P SAA2-SAA4 MCHR2 SEC22B MEI4 RP11-249L12.1 FAM90A26 ERLEC1P1 CEACAM20 RP11-343C2.7 RP11-104H15.12 RP11-408E5.4 ZNF518A RP11-262H14.11 RP11-508N22.9 KIZ RP11-1221G12.2 RP11-322E11.6 ENPP7P1 ZCCHC18 CFAP47 RP11-274B21.2 RP13-210D15.9 NUPR2
ANTXRLP1 AC007875.2 AC092835.2 AC213203.1 RP11-1396O13.13 TUBA3D OR6E1P KCNJ10 PFN1P4 CCPG1 IGHE TAS2R1 CTD-2313N18.7 MGAM2 ALG1L2 LMAN1L CST13P CH17-472G23.1 HAPSTR1 LY6L HMGB1P35 SPINK7 RP11-96A1.4 CDK3 AC027682.1
RP11-746M1.2 AC009120.3 KIAA0040 ASCL5 IDI2 SMURF2P1 RNASE4 PPP1R2P2 IGKJ2 CTD-2666L21.1 RP11-368M16.7 SLC30A5 TMED6 SYNM ANOS2P RP11-265D19.6 RP11-206L10.8 RP11-451G4.2 OR3A3 RP11-307F22.2 RBBP4P2 IGHVII-44-2 CTD-2285G11.1 PDZK1P1 TTC36
FAM90A2P CMTM2 CDRT15 RP11-15B24.3 BBOF1 ABHD16A KRT89P CALHM6 NOS2P2 OR7E101P STRIP1 RP11-250H24.2 CYP4A26P UCHL3 AC023908.1 RP11-340E6.1 AGAP10P GPN1 AC103563.4 RPL7P42 RP11-403P17.5 ATF7 DPYS BMS1P7 RP11-419C5.2
PFN1P3 RP4-777O23.3 RP11-1223D19.2 RP11-64D22.5 RP11-119D9.4 YTHDF3 DES CLEC12B OFD1P6Y PDPK2P OR52H2P NUDT3 ZNF337 SORD2P ST7 PARGP1 INHCAP GARIN4 FAM91A3P AL450992.6 OR10R2 RP13-33H18.1 CTD-2134P3.2 ULK4P2 CHSY3
